# NMS-354

Organism: Homo sapiens
Source: Probes & Drugs

Targets (4):
- CCNA1 (cyclin A1): biochemical pActivity 5.96
- CCNA2 (cyclin A2): biochemical pActivity 5.96
- CDC7 (cell division cycle 7): biochemical pActivity 8.05
- CDK2 (cyclin dependent kinase 2): biochemical pActivity 5.96
